# nuclear stress granule

Organism: Danio rerio
Source: Gene Ontology annotations
Aspect: cellular component
Evidence codes: ISS sequence or structural similarity

A dense aggregation in the nucleus composed of proteins and RNAs that appear when the cell is under stress.

Genes annotated directly (1):
- sumo1 (small ubiquitin like modifier 1): located in, ISS

Identifier: GO:0097165
Parent terms: is a nuclear ribonucleoprotein granule
